# Decreased Follicular B Cell Number MP:0008174

Organism: Mus musculus
Source: Enrichr library MGI Mammalian Phenotype Level 4 2024
Set type: genes associated with a phenotype
Resource: http://www.informatics.jax.org/

Genes (47):
Kdelr1, Rras2, Irf8, Cd5, Ptprc, Paxx, Sppl2a, Sfn, Bmal1, Map3k14, Dock10, Tle4, Bach2, Tlr8, Birc3, Zbtb1, Arhgef1, Klhl6, Duoxa2, Btk, Pepd, Pdia6, Aicda, Cd72, Bcl10,
Apoe, Siglec1, Son, Tnfsf13b, Mtor, Ighm, Tlr7, Cr2, Ptpn22, Micu1, Bcl3, Ptpn2, Nfkbia, Aire, Spns2, Blnk, Plcg2, Arhgap17, Nfkb2, Atp11c, Lyn, Fli1
